Bowman's capsule of maturing renal corpuscle
Mus musculus, Alliance of Genome Resources curated wild-type expression

Identifier: EMAPA:27973
Parent terms: part of maturing renal corpuscle
Child terms with annotated genes: parietal epithelium of maturing renal corpuscle (20); glomerular mesangium of maturing renal corpuscle (2)
Aspect: anatomical structure

Genes expressed here (33):
- Fn1 (fibronectin 1): (TS24, immunohistochemistry) PMID:8937746; (TS23, immunohistochemistry) PMID:8937746
- Slit2 (slit guidance ligand 2): (TS26, RNA in situ)
- Col18a1 (collagen, type XVIII, alpha 1): (TS23, RNA in situ)
- Sfi1 (Sfi1 homolog, spindle assembly associated (yeast)): (TS26, RNA in situ)
- Egr1 (early growth response 1): (TS23, RNA in situ)
- Gja1 (gap junction protein, alpha 1): (TS24, RNA in situ) PMID:7771689
- Tes (testin LIM domain protein): (TS23, RNA in situ)
- Smad9 (SMAD family member 9): (TS24, knock-in reporter) PMID:16765933
- Sncaip (synuclein, alpha interacting protein (synphilin)): (TS23, RNA in situ)
- Tsc22d1 (TSC22 domain family, member 1): (TS26, RNA in situ)
- Prodh2 (proline dehydrogenase (oxidase) 2): (TS26, RNA in situ)
- Hoxd1 (homeobox D1): (TS22, RNA in situ) PMID:11731253
- Tgfb2 (transforming growth factor, beta 2): (TS23, RNA in situ)
- Cyp1b1 (cytochrome P450, family 1, subfamily b, polypeptide 1): (TS23, RNA in situ)
- Sparc (secreted acidic cysteine rich glycoprotein): (TS23, RNA in situ)
- Cdkn1c (cyclin dependent kinase inhibitor 1C): (TS26, RNA in situ)
- Nr2f2 (nuclear receptor subfamily 2, group F, member 2): (TS23, RNA in situ) PMID:7626501
- Stc2 (stanniocalcin 2): (TS23, RNA in situ)
- Col4a5 (collagen, type IV, alpha 5): (TS23, RNA in situ)
- Itga9 (integrin alpha 9): (TS24, immunohistochemistry) PMID:22654117
- Cldn1 (claudin 1): (TS26, RNA in situ)
- Ralb (Ras like proto-oncogene B): (TS24, RNA in situ) PMID:11025226
- Bmp7 (bone morphogenetic protein 7): (TS22, knock-in reporter) PMID:16154126
- Extl3 (exostosin-like glycosyltransferase 3): (TS26, RNA in situ)
- Col15a1 (collagen, type XV, alpha 1): (TS27, immunohistochemistry) PMID:11827796
- Fgfr1 (fibroblast growth factor receptor 1): (TS24, RNA in situ) PMID:1315677
- Lgr4 (leucine-rich repeat-containing G protein-coupled receptor 4): (TS24, RNA in situ) PMID:24680895
- Sema5a (sema domain, seven thrombospondin repeats (type 1 and type 1-like), transmembrane domain (TM) and short cytoplasmic domain, (semaphorin) 5A): (TS23, RNA in situ)
- Osr2 (odd-skipped related 2): (TS23, RNA in situ)
- Npr3 (natriuretic peptide receptor 3): (TS23, RNA in situ)
- Svep1 (sushi, von Willebrand factor type A, EGF and pentraxin domain containing 1): (TS24, immunohistochemistry) PMID:22654117
- Rala (Ras like proto-oncogene A): (TS24, RNA in situ) PMID:11025226
- Ahr (aryl-hydrocarbon receptor): (TS22, immunohistochemistry) PMID:8589437; (TS24, immunohistochemistry) PMID:8589437

Further genes annotated to more specific terms (9):
Adamts1 Ccdc198 Itga4 Nek1 Nphs2 Pax2 Podxl Ptn Wt1
